Organism: Arabidopsis thaliana
Source: Plant Cistrome DAP-seq (O'Malley et al. 2016) (part 1 of 2)
Assay: DAP-seq on PCR-amplified, unmethylated leaf genomic DNA
Peaks: 14322
Target rule: peak summit from 1,000 bp upstream to 200 bp downstream of the gene start

Genes with a peak near their start (4377):
AT4G30150, AT1G06590, AT1G21790, CAM2, AT4G19829, CARB, AT5G44440, MIR158a, AT1G76480, PSI-P, AT4G11845, AT2G34950, RAB28, AT5G49152, AT3G53040, APC11, CHC1, AT1G77500, WRKY47, AT3G47580, RUS1, AT5G54200, AT3G22440, ICDH, AT1G61260,
AT1G27461, AILP1, AT2G28940, DHDPS1, AT3G05260, AT5G54760, LPA1, SYP23, AT3G56020, BRX, GMI1, AT1G28720, AT4G24590, NPR4, AT3G25950, AT1G22970, AT5G35910, SMO1-2, HAOX2, AT3G60972, RAPTOR2, AT5G12940, IBM1, AT4G32378, SHD,
AT4G12500, AT1G09200, YUC11, AT3G53640, ARLA1B, AT5G25290, AT3G56360, AT3G04330, AT5G46270, AT5G52850, AT5G10980, AT2G39865, AT1G26790, AT2G32905, GS1, AT4G22000, AT5G11620, AT1G26460, AT5G37240, THH1, AT4G36850, AT1G02110, AT2G32320, NHD1, AT3G61755,
AT4G20350, AT3G11530, DIN2, AT1G14330, MS5, BETA-OHASE 1, SCL1, LHCB6, CCP2, AT1G33780, AT2G47740, PRR5, AT3G52060, BT2, CAB1, AT5G02050, FRL2, AT4G21920, AT3G14880, AT3G24610, AT4G00560, RKP, AT3G58400, AT3G54970, emb1692,
RDR1, CPK9, AT4G01985, U60.1F, AT5G16235, LCR54, AT1G12211, AT1G34280, OPR2, ABA1, DER2.1, CAD1, HCEF1, AT5G23340, AT4G29735, NAC2, AT1G69480, AT5G01010, AT1G77640, AT2G37870, AT1G13470, AT3G15740, AT3G49970, AT3G22510, AT5G14990,
AT2G45040, AT1G47970, MLO11, ABCF2, VAT1, PGAZAT, CRK37, AT3G53650, AT1G32880, DMP7, AT2G21810, ACP4, FKF1, NET3A, GAPCP-1, G6PD4, AT4G25980, AT5G27460, AT2G22880, GRP19, AT1G64310, AT5G15660, AT2G38510, LOG5, AT5G66053,
AT5G53486, AT3G53390, AT3G52760, AT1G33330, NAC004, AT5G10340, FUT3, MAPKKK14, SIB2, AT2G47115, AT1G19200, scpl29, ETP1, AT4G08250, CPL3, AT3G57540, AT4G26450, AT3G27680, AT4G19090, WRKY14, APR2, AT5G17100, AT2G10940, AT3G50685, AT4G04370,
AT4G27850, ATLP-1, AT5G64970, AT5G03100, AT3G27510, IKU1, AT1G61400, AT1G07210, AT5G42460, AT1G14490, BTF3, AT4G08039, HSA32, VTC5, UVH3, FACE2, AT3G52130, ALMT9, AT1G23040, PSAE-1, CBR, QQS, AT4G26310, STP2, AT4G02800,
ABCG37, AT5G14470, MYA1, AT3G27120, AT4G24265, NUDT3, AT1G11230, KCO3, AT5G18760, AT3G04320, AT4G33560, AT3G12130, AT3G15520, AT5G04020, AT4G30060, AT4G28290, XCT, AT1G61475, AT2G48020, NOP56, GRXS13, RR18, PAP29, AT4G27654, ARI12,
AT1G64020, AMS, AT4G03610, AT5G18320, AT3G02420, AT2G29810, AT5G16240, AT5G60710, DMR6, FKD1, AT1G64625, AT5G45690, AT3G53380, AT4G12830, AT5G38195, AT1G01300, AT3G17830, HAE, AT3G24830, HEME2, RTFL4, CGR3, RPA, AT4G29640, AT2G46670,
AT3G05190, AT3G07540, AT3G02335, AT1G67250, AT3G57970, PSL4, NDT2, AT1G65140, AT2G24440, AT2G22760, AT3G15280, RECA2, AT3G36659, AT2G06500, LBD18, PECT1, AT5G12930, AT2G21030, AT1G30720, AT5G59230, AT1G45150, AT3G04960, AT1G09800, AT4G21500, IRX12,
NPR3, TBL23, AT3G15920, AT2G23890, CLE13, CHX3, AT5G02615, AT4G19080, AT1G68810, AT1G22010, SAG18, AT1G23700, CXE17, AT3G48240, VIT1, AT5G54620, LACS9, FNR2, NIMIN-2, AT2G21690, AT2G05430, FLP1, AT5G44320, AT5G22190, TAG1,
AT1G03070, AT1G04300, AT4G03010, MYB114, AAH, AT4G22630, AT1G76800, AT1G66110, AT3G08670, CML37, AT2G43261, SPP, AT5G03350, HB-3, AT2G41710, AT1G69170, ABCB19, AT2G32795, AT5G35690, HWI1, AT5G67220, CSY5, PSAL, AT3G23840, SKIP5,
ARGOS, AT2G25460, PMEPCRF, PSBX, AT4G16670, AT5G10290, SPPA, AT1G16670, AT1G60200, TPR2, AT1G62070, GSTU22, AT1G26665, bHLH115, AT1G26400, c-NAD-MDH1, OPT1, AT1G09460, BIOF, TRY, AT5G17730, AT1G14930, AT2G24130, MYB117, AT3G14067,
TTL, AT3G13335, AT4G01140, NCED5, AT2G30620, ZIP7, ELF3, PERK14, AT2G15960, AT5G18450, RLP12, HCF153, GDPD5, AT1G34050, CIPK23, AT5G63080, AT5G24210, WAV2, ABCC2, AT5G18085, AT3G56200, ECP63, AT2G10602, AT3G46870, LYK4,
AT3G04750, AT5G42050, DMS11, AT3G51730, CYP71B24, JAR1, RUXF, ALP, AT2G29510, AT3G49310, AT2G12945, AT5G59700, AT4G34180, AT1G56612, SIG4, VCS, EXT3, PUM22, AT1G43245, AT5G42895, AT5G52930, AT3G11110, GRP2B, PUT4, AT4G39690,
AT3G21351, AT4G10150, AT2G28060, AT5G41890, IBR3, AT4G11210, BPM1, AT1G60070, BAP2, AT1G38790, AT1G20890, AT3G09540, AT2G19150, AT5G61865, AT1G66850, Lhca5, AT1G74055, MIR166f, AT1G52780, AT1G70949, AT1G21420, AT1G56220, AT1G73170, AT3G16840, AT5G11240,
AT2G25920, AT3G58020, GolS5, AT1G17545, PHT1;7, AT5G35735, AT3G03080, bZIP3, AT2G20470, AT4G09110, scpl25, RDM1, GTE2, AT3G49770, FRO3, AT5G22280, HSL1, AT2G34330, AT2G44410, NAGK, AT2G21960, WAK5, ATG8E, CNX2, AT4G17690,
GDU3, AT5G17750, AT5G27715, AT1G80580, AT4G14620, AT4G21570, PEL1, AT5G17740, AT1G01490, AT3G23080, AT4G28815, AT1G77280, AT5G13760, AT2G46910, RPF3, AT1G24230, PARP1, AT4G30180, HSFA3, POM1, MIR825, AT1G74640, AT5G25230, ZFHD1, ASD1,
AT5G03406, AT5G02510, AT4G34560, AT1G22830, AT5G15175, AT2G40350, AT5G39730, AT1G75730, AT1G67635, AT2G42970, LBD1, AT2G34340, AT5G64816, AT4G23880, AT5G44910, AT3G01850, AT5G30495, SARA1A, AT5G02860, AGL46, RRA2, AT3G61270, AT5G15360, CRK23, AT4G25260,
AT5G57655, AT5G23370, AT2G25355, AT4G09120, AT5G22450, AT5G43020, TAT7, AT1G34420, AT1G05660, AT3G45310, RSL2, SRG3, TROL, ATECP31, AT1G33480, AT4G23530, SERPIN1, AT1G54310, VPS24.1, ATSDI1, AT4G05095, GSTU20, AT4G30750, LHCA2, AT5G24040,
HTB11, AT4G17100, EC1.5, AT4G14490, AT4G36550, ATTRX4, AT2G31740, AT1G20132, AT1G69570, SMB, SESA3, AT2G42770, SIRANBP, AT3G55140, AT4G26240, AT1G61370, AT4G35080, AT5G06980, RIBA3, ACR11, AT3G28040, PGM3, AT3G21980, AT2G21700, AT3G07640,
PIRL7, AT4G27660, CCR3, AT2G22088, AT5G66480, AT2G15185, AT2G21340, AT5G44400, AT2G43550, AT4G15740, AT2G38970, AT5G15120, AT1G12440, RPL3B, ATAF2, AT3G03790, CYCD4;1, AT5G52960, CCoAOMT1, GolS6, AT1G51540, TAR2, ISU1, AT3G27025, AT3G18840,
P40, VATG3, AT1G05340, ORA59, CPL5, PR1, AT2G35030, AT1G05785, AT3G25597, AT4G03565, SQE6, NAC089, AT2G40700, AT2G42560, AT2G43090, HAI2, AT3G13224, AT2G44300, PABN1, AT1G02210, AUF2, MBD7, MYBL2, AT5G65470, AT1G15830,
AT2G47200, PRF4, TAF14, AT5G05300, AT3G54100, AT1G77145, AT3G47250, AT4G28890, AT3G06840, AT5G48675, AT3G61750, AT5G23640, AT2G25310, UCP2, AT3G47830, GSTF8, AT5G25080, AT4G38480, MLO8, OPR1, AT5G10070, JAC1, MRL7-L, AT1G20810, AT5G37980,
NAC042, BCE2, AT5G41050, EXLA3, FIP2, AT3G58410, ICK5, ABCC4, TKL, AT1G14950, AT1G64255, AT4G23882, AT5G24735, KUP5, AUG6, CAT2, MIR159a, AT1G01830, AT1G78865, AT1G04960, ABCA3, AT3G14160, AT3G09960, PE11, CYCP4;2,
NHX3, AT3G05860, AT4G15955, AGO6, LOX4, HHP3, HHP5, AT1G56130, AT4G36820, AT3G46890, AT5G39240, AT5G44520, AT3G63220, AT5G05250, AT3G15930, AT5G46610, PAP6, AT3G09405, AT4G37420, AT1G01400, NUDX25, AT1G33102, AT1G68620, AT3G27210, AT4G39050,
AT1G56090, WIT2, OFP7, VAP27-2, AT1G67540, DCL2, CBL1, AT5G23760, MIR420, ABCB7, AT1G57590, AT2G43150, AGL14, AT1G09880, RPC14, MTA, NOXY38, AT4G34660, PP5.2, AT5G34871, AT2G02410, AT4G08097, AT3G42148, ZPR3, AT1G12870,
MPK15, AT2G27389, AT5G05230, AT1G73570, DOR, GPP1, AT4G27680, 5PTASE11, AT2G44230, AT5G55290, PnsL1, TIL, AT4G28790, AT1G23465, AT5G64250, BGLU36, AT4G12050, FC2, SDR4, AT4G29950, CIPK18, AT4G10730, AT3G22700, GI, CPA,
AT1G80550, AT3G25840, AT4G13180, CLPR4, AT3G16780, AT4G38810, AFB4, AT1G13640, AT2G04740, AT3G49980, AT3G19460, AT1G08592, AT-HSFA7B, AT2G45590, AT3G50900, ROPGEF7, CESA10, PIN7, AT5G67010, SDR3, AT5G65130, AT1G77890, PUB9, XRN2, AT3G51530,
IPP1, AFB3, AT1G15770, AT5G49140, REV3, AT5G64490, AT1G48953, AT2G25330, AT5G58620, AT5G28060, HUB2, BGLU40, AT1G20070, AT2G23200, AT1G18610, AT1G78170, AT1G74830, PAL1, AT5G17700, CDC27a, AT2G13125, AT1G75880, AT5G37910, AT4G28260, MEO,
AT4G35820, AT5G63300, GLYI4, AT3G29720, AT5G49280, ATS3, AT4G32670, AT1G64870, PDV2, GAUT4, RTFL6, UPB1, AT4G36197, AT2G12461, FUC95A, AT4G00895, AT3G49790, GBF2, SPA1, MEF18, ORP1C, WAKL4, CRY3, AT1G75960, AT1G31760,
AT2G33430, AT1G09310, NIMIN-3, AT1G23052, AT5G52180, AT2G42955, EBF1, AT3G14380, AT5G60400, AT1G19110, AT5G67130, AT1G77780, AT5G12236, AT2G36780, NIP2, MYB4R1, AT3G29075, TET3, IGMT5, AT3G10020, AT2G45406, AT5G20310, AT3G46170, AT4G26410, AT3G59330,
MIR391, AT5G64480, SOUL-1, SWEET11, AT1G76530, ERD2, AT4G26960, AT4G02210, AT4G33490, AT5G47790, AT3G44950, AT2G18190, AT2G35605, TTA2, AT4G23960, AT2G21760, AT4G36980, AT4G24710, AT4G05150, COP9, AT5G39250, AT4G01865, AT5G16960, AT5G22430, SYP32,
AT4G22233, AT3G52690, AT4G38030, AT3G18770, AT2G13272, JP630, AT3G29639, AT4G18100, ASPGB1, AT3G28370, AT5G05435, AT5G14850, CSLE1, AT5G65925, AT5G65380, AT3G03680, FBL17, AT3G23660, GRP2, MAC5A, AT5G20670, AGP40, FIB, LBD31, AT4G01860,
AT2G44304, AT5G60260, STP12, AT1G71250, AT1G03520, HPR, AT4G33467, AT1G17330, ANK1, CLT1, UBP26, RSW10, AT1G54355, AT5G54870, SPHK2, AT3G15860, EXO84B, ATZW10, AT2G32150, GLOX1, NAC032, AT1G77090, AT5G65440, AT1G19960, AT3G59270,
AT4G20250, AT5G23890, AT2G27710, scpl31, AT5G65100, AT1G65510, AT5G23405, JAZ3, MIR865, AT1G44478, NTF2A, AT1G06000, AT4G38405, AT4G24110, GGT4, AT5G63380, IAA16, CRK15, AT4G22235, AT1G60380, AT3G49190, AT2G24230, CCD7, AT3G15548, POP2,
AT5G67020, PSY1, STY17, UGT73B1, AT1G42710, AT3G10815, AT3G04732, ENODL8, AT4G20325, AT3G61117, AT5G05220, AT1G20225, AT5G12920, AT4G08550, AT4G16100, AT3G60200, CYP96A5, PPOX, AT2G02880, AT3G16310, AT4G02940, AT3G56770, AT3G28510, AT4G14020, AT3G09100,
AT5G26100, AT5G22460, KCS18, emb2191, AT3G50860, AT1G03940, AT1G15530, AT2G47710, AT2G20870, AT3G19235, AT3G06590, AMSH1, ACDO1, AT1G03150, AT3G24517, AT2G02520, AT5G43211, CCH, AT2G24970, AT3G17560, AT4G35360, AT5G14120, AT1G77400, AT5G58510, CIPK12,
AT2G45720, IMPA-6, rps15ae, UBC5, AT2G35208, HUA2, NAC006, ARI15, AT1G32220, AT5G10760, FZF, AT5G65400, PAP24, ROT3, PLDEPSILON, AT2G33180, AT5G65040, AT4G28030, GDPD2, MEE65, GDI2, GATA27, AT2G31670, AT3G52040, AT1G04425,
AT3G13525, AT1G77910, AT5G14080, AT2G25610, AT1G14550, AT3G26070, AT4G11950, AT5G49560, FLS5, HSI2, EIF4A-2, AT1G36675, BAM4, CIB22, AT5G19930, AT4G12617, UGE1, RBL6, ACA9, AT2G46535, AT4G28800, AT5G46595, AT1G03340, AT3G21650, SEC22,
AT5G24810, AT4G24920, AT5G22150, AT2G27180, AT1G59885, AT5G43550, AT4G09630, WRKY75, SUVH7, AT5G66470, AT5G37430, AT1G13200, AT3G13223, AT1G76010, AT4G03000, ER, AUG1, AT5G43930, UMAMIT7, AT1G51645, AT5G47740, MAP70-2, AT2G29628, HK5, AT3G52800,
AT3G02330, RALFL17, AT3G21945, ABCG30, AT3G14910, ABAP1, INO80, SRF3, AT2G01080, DREB2C, AT3G13510, TRS120, DTA2, AT3G05700, ABCI21, AT2G14290, THA1, ARR9, AT4G00752, AT2G44310, AT5G65535, AT3G53235, SNM1, NUDT22, SRPK4,
AT4G28706, AT2G43860, AT5G47180, TBP2, AGAL1, AT1G78020, AT2G47670, AT5G49555, AT2G36140, HAC2, AS2, TTL4, AT1G26916, AMY1, AT5G43310, COR314-TM2, ACO3, ASHR2, RPB5D, AT4G01670, IDL4, AT3G25727, AT2G27800, ORP3B, MCM4,
AT3G17152, AT1G03810, MBD4, SCAMP3, AT5G38460, AT2G01010, AT2G36632, AT2G38390, AT2G27340, AT1G67670, UGT88A1, AT5G45700, sks17, UGT73D1, Toc90, emb2731, GATA15, AT3G48275, GRP17, AT4G17780, AT2G40004, MAC5B, AT1G03495, AT4G39720, AT1G22510,
AT5G58030, AT2G42750, CDT1B, PNC2, VHA-A2, WRKY42, AT3G51890, AT2G22955, AT3G62640, AT2G05995, AT5G64550, AT3G05937, SD3, IWS1, MYB63, AT5G27140, AT5G11980, AT2G46787, AT5G38590, AT4G31695, AT5G42320, VAB1, AT3G54440, AtS40-3, AT2G42365,
AT1G55820, AT3G14170, SSE1, AT1G06010, AT2G14510, AT5G40670, AT3G16990, AT1G24580, GSTU25, AT1G07380, AT2G29430, AT5G50115, AT5G08391, AT2G47280, AT3G17080, ACOS5, AT4G39320, AT5G22270, RRTF1, AT4G29400, AT5G24490, AT2G39210, PLIM2b, AT4G20700, AT4G35720,
AT5G24580, AGC1.5, TRX-M4, AT1G46336, AT1G54650, AT5G08400, TBP1, AT1G20430, AT4G33770, AT1G56630, SWEET9, COPT3, MMZ2, LBD11, AT3G12430, AT5G55040, DL1E, AT5G63130, AT2G42975, AT1G52330, AT3G62780, AT2G35310, AT5G49540, URH1, AT5G01712,
AT4G20080, AT1G68230, AZG1, AT5G03980, AT3G45530, CHX18, AT5G45840, AT5G54860, AT5G64640, AT2G39980, GAMT2, SEC6, AT5G47300, ATSPO11-1, AT2G29260, MO1, DREB2A, BT4, AT1G22060, AT2G12462, AT1G30190, AT3G14580, AT5G66120, AT5G04460, ABCC3,
AT3G08890, ABCG7, APK2B, AT1G47740, GSTU9, NAC083, CER1, AT2G36670, AT3G54000, AT3G29230, PHB, AT1G56050, AT5G64850, AT2G27830, MIR164b, AT1G65352, AT3G51540, OBE1, AT3G63230, CKA3, AT5G65533, AT5G67120, UNE12, AT4G23493, AT3G22235,
AT2G47720, AT2G42900, AT5G20580, AT5G16980, OVA5, AT1G67875, ERF15, AT3G05080, AT1G74800, AT4G22820, BOR4, AT3G03290, AT5G05330, AT3G03420, TPPC, AT1G56380, TBL9, ABCG41, AT5G52547, GSTU1, AT3G09950, AT5G61835, AT4G16105, AT3G07760, MIPS1,
AT2G28625, PI4K GAMMA 7, SLO2, AT2G41550, AT1G22250, AT4G38401, OLEO1, AT3G29070, GUN4, AT5G44375, AT4G24100, AT1G52343, ZIF1, AT2G03420, AT1G26410, KNATM, AT5G11900, AT3G08790, AT2G46300, AT4G17720, NiaP, AT1G44740, AT5G45200, SCPL34, AT5G60630,
AT1G03540, AT1G47340, ACA2, IAA28, AT4G38310, Tic22-III, AT5G54980, AT1G20030, PMSR4, AT5G17250, AT1G27240, AT4G20200, AT5G16740, CAF1b, AT2G20250, CYCD7;1, AT1G14518, AT5G02530, HTA13, DPA4, AMSH2, AT2G23171, AT3G15870, TAO1, TGG3,
PBA1, AT3G30230, AT5G42570, DIM1B, UVR3, GSTU21, CBF4, CYP78A8, AT1G20280, AT4G14500, AT3G60450, MAPKKK7, LTO1, ABCB21, AT4G15620, GSTU19, SRF2, SOFL1, AT4G19570, ARP8, AT2G37140, CLT2, DGK3, AT5G05550, AT4G24160,
NAS2, AT2G02610, AT2G04410, AT4G15020, CAMS1, LHT7, AT2G46290, AT4G31070, AT3G50690, AT3G07850, AT3G15110, AT5G43535, UMAMIT36, AT5G62110, AT3G52870, AT1G50910, AT2G04395, MYB27, AT5G38890, AT5G24206, AT1G71180, AT5G53750, AT3G18860, PIN4, RNS2,
AT3G01570, AT4G36635, bZIP58, SK5, AT4G18205, IDD1, AT5G09445, AT3G19360, AT1G65250, AT3G44428, BPC3, TOC1, AT1G27060, AT1G09920, AT5G46870, AT2G39670, PSAK, PC1, EMB2421, AT5G63085, AT1G52590, PCFS4, AT2G47640, AT2G40430, AT2G35880,
MAX2, CIPK16, AT3G18350, AT4G24420, AT1G28700, AT3G16120, AT1G26762, RAN2, AT1G68526, AT4G32760, FPS2, AT1G61240, AT5G53635, EXPA2, AT4G05497, THIC, AT2G17760, AT5G22470, AT2G20670, COR413-PM2, CYCP4;3, AT5G41980, PMEPCRA, GPAT2, PDIL1-1,
MIR166e, PFD6, AT3G47341, AT2G19380, BAK1, TRM17, RIPK, AT4G30993, AT2G18876, AT5G64500, AT2G36970, AT1G20970, AT3G20015, PHS1, THI2.2, AT2G25650, AT1G55830, AT4G37295, AT5G64220, PSB28, CRU3, AT5G04610, AT4G00040, AT4G39420, RH8,
AT4G14900, AT4G32915, ATH13, AT5G43140, AT1G02810, AT5G35290, AT3G58450, AT2G20720, AT2G28710, AT5G15340, AT2G29880, NEK6, AT4G01130, AT1G20880, AT5G35970, AT1G78410, AT1G21670, BBX12, AT1G30760, CCOAMT, MEF20, AT2G39860, SK13, AT5G49680, AT4G32295,
TIR1, AT3G28900, AT1G22200, AT1G26270, AT2G17695, AT2G26090, AT1G22067, AT3G45050, PSAE-2, AT5G65370, AT1G23100, AT4G34690, AT5G16930, GGH3, AT4G05630, AT2G46520, AT1G48040, AT5G43830, AT5G13470, AT5G39970, AT5G20700, AT1G65541, AT1G02670, AT1G14549, AT3G11580,
LHT2, CPK17, MTPA1, AT4G39240, MKK10, CNGC3, DELTA-VPE, AT3G61300, AT5G55570, AT3G49820, AT3G54680, AT5G54540, AT3G43583, AT3G47110, PGR5, AT3G06320, AT5G27490, AT5G64430, APS4, IDH-V, AT1G36940, AT1G58265, ALDH22A1, AT4G23620, AT3G59940,
MAPKKK17, HLL, AT2G48030, AT4G27590, PIP5K6, NF-YA1, DES-1-LIKE, CYP72A14, RAB18, AT1G17570, NAC019, AT2G01554, AT1G73810, AT1G66190, AT1G51355, AT2G15950, AT2G18570, CYP71B3, AT3G10820, AT1G27350, AT3G23060, NdhO, NAC014, KINESIN-12B, MEB2,
AT5G24060, P5CS1, BCCP2, AT3G18560, PTAC18, AT2G04680, AT3G62570, AT1G17600, CYP71B2, AT1G03440, EMB2271, GolS10, AT1G47730, GSTT2, AT5G25930, AT3G63510, AT3G07250, AT2G39500, AT5G27760, AT3G27600, AT4G13530, AT5G59350, AT5G44530, AT1G22910, AT1G15590,
AT1G08005, AT1G66290, KCO2, AT1G17850, AGT2, BBD1, BMY3, RAB1C, AT2G30115, FRS3, AT1G31790, PAE2, AT1G44120, KRP2, MIR859, AT5G18980, AUG5, AT5G25340, AT1G76360, AT1G58090, AT5G44760, SERAT2;1, AT4G27250, GSTU2, AT1G15250,
AT4G29560, AT5G12850, AT3G61825, AT5G45180, CPK5, ATS1, AT5G20610, AT1G72180, AT5G04310, WOX4, AT5G04480, CXIP2, MEE62, AT1G18460, MIR2111a, AT5G18340, AT1G62181, AT5G18850, AT3G51980, PSRP3/1, DIT2.1, AT4G26860, WRKY54, AT3G59580, AT1G54950,
AT4G13490, GAMT1, UGLYAH, C/VIF1, AT1G76020, AT2G23400, COR27, AT5G15510, AT2G38600, AT3G06950, LBD20, AT5G09840, AT5G40320, OVA4, AT3G12460, AT1G03260, AT5G04730, ILL2, AT2G30766, AT4G29260, AT1G50590, ABCC5, AT1G80540, ATRAD17, AT4G29890,
TSO1, AT2G41250, AT4G24974, AT1G70570, HAI1, FH6, AT4G39610, TRM11, AT4G35980, DIM1A, PRE1, AT4G12735, AT3G60286, CHLI1, MUTE, AT2G36510, AT4G22265, AT5G39450, AT5G41860, AT2G40600, WRKY46, AT1G28610, AT4G18940, AT4G36052, AT4G26095,
AT1G80230, EXLA2, AT3G50651, UMAMIT34, AT4G33940, AT5G61710, emb2204, APK1A, NDA1, AT3G22250, AT4G05470, AT1G75335, AT4G03540, AT3G50910, MYB105, ULP1D, TAS3, LPPgamma, PEX19-1, ATCSLB05, TRM34, AT5G39770, AT1G06240, AT2G36300, AT1G17400,
MPK20, AT4G19900, NTMC2T2.1, AT4G37380, LHCA4, KCO1, AT1G61700, AT5G50460, MIR866, AT1G26090, AT5G09800, AT3G13950, AT1G80780, KRP6, AT4G13495, ATAF1, ZIFL1, ICL, AT3G25060, AT2G30720, HOS15, AT2G15695, ATK3, MEE3, AT5G11640,
MES4, AT4G14720, AT3G16010, AT5G61560, SUVH3, SAR1B, AT1G06030, CCT2, TAS1B, AT3G61260, AT3G06210, AT1G76600, AT5G23180, PRR3, AT1G72550, AT2G27940, AT5G19570, ABIL1, UTR1, EDA4, Fes1C, AT2G37160, AT3G29110, AT5G02580, AT4G21240,
AT3G09360, PIMT1, AT1G10090, LAC13, TAS1A, AT5G52950, AT3G63052, AT5G20885, AT5G01732, ATERDJ2B, AT2G37960, RPD1, AT1G77880, AT3G57890, AT3G46020, IMPA-9, AT5G39960, AT2G03260, AT2G35820, NPX1, AT4G15010, AT4G26880, RPL27, B70, LSU1,
AT1G72230, AT4G26288, AT2G37195, AT3G06750, FAD7, APD4, LARP6b, RLP57, PANC, AT4G38040, AT5G52430, AT2G41342, RABG3B, WOX5, AT1G73180, AT2G25280, AT3G57020, EDM2, hemb2, HCF244, AT1G24430, AT4G19220, CYP71A13, AT4G33280, AT2G18010,
SCPL15, AT5G37350, AT1G73160, AT3G12190, TPK4, AT4G31340, AT2G28200, AT3G14172, AT5G58800, PnsB1, AT4G04957, CRR2, AT3G13340, CCR1, NTL8, AT1G77932, DEAR2, AT5G27950, BLH8, DGD1, AT5G67410, AT1G61180, TTN1, AT1G68930, ARI8,
AT1G77040, AT1G02360, TPR7, XTH21, AT2G40910, TIL2, AT3G29033, AT1G27990, PLP3b, AT5G07970, AT5G12880, AT5G50370, BETA-UP, AT1G65240, ALL1, AT5G06180, UGT76B1, NF-YB11, AT3G63380, AT4G25170, AT5G21125, CRK27, AT2G43890, AT5G58990, AT2G37370,
FBH3, AT1G19880, AT5G51310, AT2G34970, AT1G64065, AT2G44175, AT3G28170, DAL1, PER4, U3D, AT3G25640, SQP1, AT5G41060, AT5G66540, GATA10, BBX29, AT3G04000, AT3G55680, BGLU43, AT2G37290, AT2G22080, PUMP1, AT5G43870, AT1G05120, AT4G26480,
GH9A1, PTAC16, NUDT17, GRP14, AT2G37150, AT1G44160, TIN1, AT4G30840, CSP3, AT5G59770, RLP26, AT1G51090, PA200, TADA, RLP16, AT3G11773, cPT5, MFP2, AT4G01335, MYB48, AT4G15563, AT5G52610, AT3G63340, GLR3.6, ACA5,
AT3G56080, ARD3, AT1G07280, PDS1, AT5G38500, CYCA1;2, AT5G47290, ANT1, EMB3120, APM1, AT3G28580, HVA22B, AT5G58390, AT1G52618, AT1G15045, AT3G63020, AT5G25754, SUT4, DEL2, AT4G31805, AT3G62960, PP2-A15, AT3G48237, RCF3, GH9B14,
THAS1, VND1, MAML-4, TAR1, SLT1, AT5G04680, SCPL51, RD2, AT5G42680, AT5G44568, AT2G16980, ftsh9, AT5G59305, AT5G03830, GSA1, TAF2, AT5G01420, AT4G01230, AT2G43340, AT1G15620, RABA5d, TT7, AT1G66345, AT1G59570, IQD13,
GTE3, AT5G56120, AT2G37660, AT1G07940, AT1G21400, UNE5, LECRKA4.3, DWA3, ROC2, EMB1873, AT3G02840, AT1G73660, AT3G16060, AT3G15630, AT1G44830, NPC2, MEE18, AT4G11190, RAP2.6, AT5G14860, SCRL1, AT4G16748, CIPK8, AT3G15750, ATMPK8,
AT3G11060, AT2G01275, AT4G21260, AT3G02242, AT5G02570, AT5G03890, AT3G29633, AT1G11320, AT2G27480, WRKY33, emb1441, AT5G37340, CYP97A3, STY8, AT5G35660, UMAMIT6, CLE3, AT1G67855, LACS7, DUR3, AT3G57810, AT4G18950, AT5G62760, MYB3R2, AT4G16745,
MYB76, AT5G51260, AT3G44190, AT5G41960, AT1G68700, ERF-1, IQD22, AT2G40780, AT5G28730, AT3G14320, AT1G06090, AT3G11395, PLAT2, AT5G25300, BAC2, AT1G30640, PFI, AT5G59680, AT5G37230, AT4G37510, AT4G27280, AT5G14980, AT3G25240, SQS1, ABCG27,
AT5G09820, AT5G61830, WNK4, emb1473, AT5G47440, AT2G05530, DCF, TOM20-2, AT4G10700, CPK15, AT4G39290, NF-YB5, LHCB2.3, AT5G66770, AT3G21755, BG_PPAP, AT3G44400, AT4G29590, EIF4A1, AT3G12440, AT5G19960, AT5G10580, AT5G49525, FOP1, AT2G41950,
HIT3, MUB2, AT3G55520, GALS2, GSTU27, PMDH2, GAPA-2, AT4G31080, AT5G49440, AT4G07524, BBX10, CYP705A9, OBP3, AT5G49320, AT2G24550, AT4G21820, MPK5, CLPP5, AT1G48180, DMP1, AT4G10080, AT4G19420, LCV2, LBD37, PROPEP3,
AT1G19835, VCL1, AT4G18920, UMAMIT19, AT3G28320, TOZ, AT4G24290, VPS54, PERK9, AT5G58570, AT2G33710, AT1G49850, NAC076, FRD3, AT3G52860, AT5G48550, DOGT1, AT5G28821, YLS7, ELF4-L4, ADPG1, AT1G36095, AT3G32180, SPK1, PPD6,
AT1G20110, AT5G02502, AT1G25375, CARAB-AK-LYS, RPS17, MAG2, AT5G38830, AT1G74400, AT5G37130, AT5G07170, AT3G22670, AT3G25233, AT3G43580, AT1G06620, AT5G67640, AT2G25260, NUDT10, MGT1, AT3G04650, AT4G30260, AT1G79075, AT5G40340, AT1G78110, ATL5, AT5G13500,
AT5G09443, AT1G16790, AT4G34840, LHB1B2, AT3G22723, AT2G29263, AT5G35320, ckl4, AT3G24070, AT2G35840, AT4G32375, AT2G13900, COP1, AT5G09940, AT3G30460, AT4G31075, UMAMIT33, AT4G30490, AT3G13760, LCR37, NRAMP4, PHB1, AT5G40660, AT1G76870, AT1G60095,
AT4G09750, AT2G04900, AT1G53400, COPT1, AT1G17147, PCL1, AT5G22560, AT3G12870, SCL5, AT3G46720, AT1G21810, WNK1, AT5G23350, AT5G03370, ARL, FKBP15-1, EDA9, IAGLU, SRS5, AT4G03200, RHD1, IBR10, AT4G11320, AT5G45120, AT1G33820,
MYB3R-3, AT2G41600, ISA1, AT1G27000, SPHK1, AT1G15470, PLA-I{beta]2, AT5G19580, AT2G32910, AT2G02770, GRH1, AT1G77405, UGT72B3, AT1G20310, AT4G08876, AT1G51172, LSU3, STO, 4CL2, MT1B, AT1G60080, LCR75, AT1G17860, AT5G18190, AT2G28480

Regulon: TGA9 binding targets
Family: bZIP
Product: bZIP transcription factor family protein
GEO sample: GSM1925788
